# base-excision repair, AP site formation

Organism: Arabidopsis thaliana
Source: Gene Ontology annotations
Aspect: biological process
Evidence codes: IBA biological aspect of ancestor; IEA electronic annotation

The formation of an AP site, a deoxyribose sugar with a missing base, by DNA glycosylase which recognizes an altered base in DNA and catalyzes its hydrolytic removal. This sugar phosphate is the substrate recognized by the AP endonuclease, which cuts the DNA phosphodiester backbone at the 5' side of the altered site to leave a gap which is subsequently repaired.

Genes annotated directly (5):
- AT1G75230 (DNA glycosylase superfamily protein): involved in, IBA
- AT3G50880 (DNA glycosylase superfamily protein): involved in, IBA
- ATNTH1 (DNA glycosylase superfamily protein): involved in, IEA; IBA
- NTH2 (endonuclease III 2): involved in, IEA; IBA
- OGG1 (8-oxoguanine-DNA glycosylase 1): involved in, IBA

Further genes annotated to more specific terms (1):
UNG

Identifier: GO:0006285
Parent terms: is a DNA metabolic process; part of base-excision repair
Child terms with annotated genes: base-excision repair, AP site formation via deaminated base removal (1)
